# inviable after spore germination, without cell division, cell cycle arrest, elongated cell

Organism: Schizosaccharomyces pombe
Source: PomBase single-locus phenotype annotations

A phenotype in which a spore germinates to produce a cell that enters the cell cycle but then becomes elongated and undergoes cell cycle arrest, and eventually dies without completing cell division.

Genes whose perturbation gives this phenotype (5):
- pcn1 (DNA polymerase delta processivity factor): pcn1::ura4+ (disruption, Null, microscopy) PMID:1361173
- gle1 (nucleoporin Gle1): gle1delta (deletion, microscopy) PMID:18758733
- dna2 (DNA replication endonuclease-helicase Dna2): dna2-E560A (amino_acid_mutation, Not assayed or wild type, microscopy) PMID:22682245; dna2delta (deletion, microscopy) PMID:22682245
- cdc13 (G2/M B-type cyclin Cdc13): cdc13delta (deletion, microscopy) PMID:2847913
- cdc23 (MCM-associated protein Mcm10): cdc23delta (deletion, microscopy) PMID:9745018

Identifier: FYPO:0002263
Synonyms: inviable germinated spore, without cell division, cell cycle arrest, elongated cell; lethal after spore germination, without cell division, cell cycle arrest, elongated cell
Parent terms: is a inviable after spore germination, without cell division, cell cycle arrest; is a inviable after spore germination, without cell division, elongated cell
